Organism: Homo sapiens
Source: Enrichr library Rummagene signatures
Set type: gene sets mined from supplementary tables of open-access papers
Resource: https://rummagene.com/

Labelled down (818):
AAAS, ABCA13, ABCB9, ABCC4, ABHD11, ABR, ABTB1, ACAD11, ACIN1, ACOT13, ACOX1, ACTR6, ACY1, ADAM8, ADAM9, ADCY7, AGGF1, AGL, AGPAT2, AHRR, AIM2, AKNA, AKT1S1, ALG1, ALG1L2,
ALG6, ALKBH7, ALOX5, ANAPC10, ANKRD16, ANKRD49, ANTXR2, ANXA11, ANXA3, AP4S1, APPL2, APTX, ARFGAP1, ARHGAP25, ARL4A, ARL8B, ARPC1A, ARRB1, ARRB2, ARRDC2, ASB2, ASCC1, ATF6B, ATF7IP, ATG5,
ATP10A, ATP2B1, ATP6V0B, ATP6V0D1, ATP6V1A, ATP6V1C1, AVIL, B3GALNT2, B3GNT8, BAMBI, BANK1, BATF, BCL7B, BFAR, BHLHE40, BID, BLCAP, BLTP3B, BMP2K, BNIP3L, BRD9, BRPF1, BSCL2, BTD, BTG1,
BTNL9, CAP1, CAPN7, CARS2, CASP3, CASS4, CAST, CBL, CBLL1, CBLL2, CCDC163, CCDC32, CCDC59, CCDC86, CCDC88B, CCL18, CCL3, CCL3L1, CCL3L3, CCNDBP1, CCNF, CCNJ, CCNL1, CD244, CD300LB,
CD300LF, CD3G, CD68, CD72, CD74, CD9, CDK10, CDK8, CDYL, CELA1, CENATAC, CENPL, CENPP, CEP120, CEP43, CERK, CFP, CHN2, CHPT1, CHST12, CHSY1, CHTF18, CIRBP, CISD2, CISD3,
CIZ1, CKAP2, CLEC5A, CLK4, CLN5, CLNK, CLYBL, CNOT7, CNPY4, CNR2, COL9A3, COMMD6, COMTD1, COQ7, CPAP, CPEB4, CPT1A, CPT1C, CRBN, CREBZF, CRELD2, CRIP1, CRYZL1, CSF1R, CSRNP1,
CST3, CSTF2T, CTNNBL1, CTSW, CUL4A, CUTC, CXCR5, CXXC1, CYB561D2, CYB5R3, CYB5R4, CYP20A1, CYTH2, CYTH4, CYTIP, DBT, DCAF10, DCAF11, DCAF15, DCAF17, DCK, DDB2, DDX20, DDX28, DDX41,
DENND4C, DGUOK, DHCR7, DHRS1, DHRS11, DHRS3, DHX16, DHX35, DHX36, DIPK1B, DNAJB4, DNAJC14, DNAJC24, DNAJC5, DNASE1L1, DOK1, DOK3, DPH3, DPH3P1, DPP7, DPP9, DPY19L1, DSP, DTWD1, DTWD2,
DUSP1, DUSP6, DYNC2I2, DYNLT2B, DYRK1A, DYRK3, EAPP, EBAG9, ECHDC1, EEA1, EEF2K, EGR1, EHBP1, EHBP1L1, EHD1, ELOF1, EME1, EML3, EPC2, ERCC3, ERGIC2, ESCO1, ESPL1, ESR1, ESYT2,
EVI2A, EXOC7, F10, F13A1, FAM110A, FAM43A, FAM76B, FAR1, FBXL3, FBXO11, FBXO22, FBXO33, FBXW7, FGD2, FHIP2B, FHOD1, FKBP2, FKBPL, FLCN, FLT3LG, FNIP1, FNIP2, FOXRED1, FOXRED2, FRMD4A,
FTSJ3, FUBP3, FUCA1, FURIN, FYB1, FYRD1, G2E3, GAS2L3, GBA1, GBE1, GCNT1, GDA, GDAP2, GDE1, GET3, GGH, GIMAP1, GIMAP5, GLT8D1, GMDS, GMIP, GNA15, GNGT2, GNS, GPD2,
GPR160, GPR171, GPR34, GPS2, GPSM3, GRAMD1A, GRINA, GTF2A1, GTF2F2, H1-2, HAUS6, HAUS8, HAVCR2, HBS1L, HCK, HDC, HDDC2, HEXB, HGFAC, HIVEP1, HK3, HNRNPH3, HSD17B11, HSDL2, HSPA2,
HVCN1, IER3, IER5, IFI35, IFNAR2, IFT122, IFT20, IFT27, IKBIP, IL12RB2, IL17RA, IL1RN, IL3RA, IL4R, ILK, IMMT, IMPA1, ING3, INO80C, INPP5A, INSIG1, INSIG2, INTS12, INTS4, IRAK4,
IRF2, IRF9, ISYNA1, ITGAM, ITGAX, ITGB1BP1, ITGB7, ITIH5, JAK1, JDP2, JOSD2, KAT2A, KAT5, KATNA1, KBTBD2, KCNAB2, KCNE3, KCNK6, KCTD10, KCTD12, KCTD20, KCTD9, KDM3A, KIF16B, KIF22,
KIF23, KLF2, KPNA3, KTI12, LANCL2, LARP7, LBH, LCMT2, LCN2, LENG1, LEO1, LEPROT, LGALS3, LGALS3BP, LGALS8, LIN37, LIPT2, LITAF, LMAN2, LMO2, LONRF1, LPGAT1, LRATD2, LRP4, LRRC1,
LRRC20, LRRC8C, LRRK1, LSG1, LTB4R, LTC4S, LYN, LYRM4, LYSMD3, LZTR1, MAD2L1BP, MAP4K1, MAPKAPK2, MAVS, MBD2, MBIP, MBTPS1, MCRS1, MED11, MED16, MED19, MED20, MED21, MED27, MED4,
METTL14, MEX3B, MFN1, MFNG, MFSD1, MIB1, MICAL1, MIDN, MIS12, MLXIP, MMD, MND1, MOSPD1, MPDU1, MPHOSPH6, MRPL18, MRPL45, MRPL48, MRPS15, MRPS6, MSH6, MSL1, MSL2, MSRA, MST1,
MST1L, MSTO1, MTCH1, MTIF2, MTMR12, MTMR6, MTRF1L, MVD, MYCBP, MYD88, MYL10, MYO1G, MYO5A, NAB1, NAGLU, NAMPT, NAT9, NBN, NCAPD3, NCBP2, NCBP2L, NCF1, NCF1B, NCF1C, NCF4,
NDUFAF1, NDUFAF3, NECAP1, NEDD9, NET1, NEURL3, NFAM1, NFIL3, NFKBIL1, NFYC, NGLY1, NIN, NME3, NNT, NOL8, NOSIP, NPTN, NQO1, NR1H2, NRBF2, NRBP1, NRGN, NSMCE2, NUDT14, NUDT18,
NUFIP2, NUP50, ORMDL1, OSM, OTUD6B, P2RX1, P2RY14, PADI4, PAF1, PALB2, PAN2, PAOX, PAPOLG, PARD6A, PARP10, PARP8, PAXIP1, PCGF1, PCM1, PCYOX1L, PCYT2, PDCD7, PDE12, PDF, PDHX,
PDLIM2, PECAM1, PEX12, PEX3, PGAP2, PGD, PGF, PGLYRP1, PGLYRP2, PGM1, PGM2L1, PGM3, PGS1, PHKG2, PHTF2, PI4K2B, PIGF, PIGO, PIK3C3, PIK3CG, PIK3R1, PIK3R5, PILRB, PIM2, PKN2,
PLA2G12A, PLD3, PLXND1, PMAIP1, PMM1, PMVK, PNN, PNPLA7, POLR3C, POP7, POR, PPCS, PPM1B, PPM1D, PPM1M, PPP1R11, PPP1R12A, PPP3CA, PPTC7, PPWD1, PREX1, PRKAA1, PRKAG2, PRKCB, PRPF3,
PRR14, PRR3, PRR5, PSMB10, PSTPIP1, PSTPIP2, PTGES2, PTPN22, PUS7L, PWWP2A, RAB24, RAB28, RAB33B, RAB37, RAB4B, RABGEF1, RAD17, RAP2C, RAPGEF2, RAPSN, RASA1, RASA2, RASA3, RBBP8, RBL2,
RBM15, RBM43, RBMS1, RBPMS2, RC3H1, RCHY1, REEP6, RETSAT, REV1, RFC1, RFC3, RFK, RGP1, RGS1, RGS2, RHOB, RHOQ, RHOT2, RIN3, RIPK1, RIPK3, RMND5B, RND3, RNF111, RNF149,
RNF167, RNF170, RNF19B, RNF44, RNF6, RNH1, RNPC3, ROGDI, RPP21, RPS6KA5, RRAGA, RRAGC, RRAS, RRN3, RRN3P2, RRP36, RSBN1, RSPRY1, RSRC2, RUFY1, S100A9, SAMD9L, SAT1, SCD, SCO2,
SEC24D, SEC63, SERTAD1, SESN1, SETD1B, SH2D5, SH3BP2, SIN3A, SIRAL2, SIRT1, SIRT2, SKAP2, SKIC2, SLC16A6, SLC19A2, SLC25A16, SLC25A32, SLC2A1, SLC2A6, SLC30A6, SLC30A7, SLC33A1, SLC34A1, SLC35B3, SLC35C1,
SLC35E2A, SLC35E2B, SLC39A1, SLC39A4, SLC43A2, SLC4A7, SLC66A3, SLC6A4, SLC75A1, SLC7A11, SLPI, SMAD2, SMAP2, SMG7, SNAPIN, SNX14, SNX20, SOCS3, SOCS6, SOS2, SPAST, SPECC1, SPG21, SPN, SPNS2,
SPP1, SPRN, SPSB3, SQLE, STAG3, STARD4, STAT1, STIL, STING1, STK17B, SUCNR1, SURF1, SUSD1, SYNJ1, TAB3, TAF11, TAF12, TAF1C, TAF5, TAF7, TAP2, TARS3, TBC1D13, TBC1D2B, TBCE,
TBXAS1, TCIRG1, TCP11L2, TDP2, TESC, TESK1, TESK2, TFB2M, TFRC, TGFBI, TGM2, TGOLN2, THOC5, THOC6, TIPARP, TJP3, TK2, TLE5, TM7SF2, TMEM101, TMEM11, TMEM120A, TMEM126A, TMEM128, TMEM154,
TMEM161B, TMEM170B, TMEM192, TMEM229B, TMEM40, TMEM71, TMPPE, TMUB2, TNFRSF13B, TNS4, TOE1, TOP3A, TOPORS, TOR1A, TOR1AIP1, TPPP3, TPR, TRADD, TRAF3IP2, TRAF3IP3, TRAF7, TRAPPC10, TRAPPC2L, TREM1, TREML2,
TRIM11, TRIM13, TRIM25, TRMT1, TRNAU1AP, TSC2, TSC22D3, TSLIG3A, TTC39B, TTC4, TTC7B, TTC9C, TUG1, TWF1, UBE2D1, UBE2T, UBXN1, UBXN8, UFC1, UFSP2, UNC119, USP38, UTP6, UXS1, UXT,
VAV3, VEGFB, VMA12, VPS41, VPS4A, VPS53, VRK3, WDFY2, WDR24, WDR6, WDR83, WHR1, XDH, XPC, XPNPEP3, YAF2, YIPF2, YPEL5, YRDC, YTHDC2, YTHDF3, ZBED4, ZBTB22, ZBTB44, ZBTB6,
ZBTB9, ZC3H18, ZCCHC10, ZCCHC2, ZDHHC4, ZFAND1, ZFP62, ZFYVE21, ZFYVE26, ZMYM1, ZNG1A, ZNG1B, ZNG1C, ZNG1E, ZNG1F, ZNHIT1, ZNRD2, ZSWIM7

Gene list: PMC8941473-advancesADV2021004558-suppl5.xlsx-TB-13 cells-Supplemental Table4 Down-regulated Genes With Bcl11a DNA-binding Peaks
Study: PMC8941473
